Organism: Homo sapiens
Source: MSigDB C2, Enrichment Map gene sets

Genes (13):
ITGA4 KNG1 IL6 SELPLG CXCL8 C3 IL1A SELP VCAM1 ITGB1 C7 TNF C6

Pathway: BIOCARTA_LAIR_PATHWAY
